Gene set: ZER1
Species: Homo sapiens
Database: Enrichr library BioPlex 2017
Set type: proteins that physically interact with the named protein or belong to its complex
Resource: http://bioplex.hms.harvard.edu/

Genes (13):
- WFDC9 (WAP four-disulfide core domain 9)
- RTBDN (retbindin)
- GAST (gastrin)
- SPINK7 (serine peptidase inhibitor Kazal type 7)
- CUTA (cutA divalent cation tolerance homolog)
- LYG2 (lysozyme g2)
- MRM1 (mitochondrial rRNA methyltransferase 1)
- TAFA1 (TAFA chemokine like family member 1)
- CLPSL1 (colipase like 1)
- GOLGA4 (golgin A4)
- LGALS9 (galectin 9)
- TAFA4 (TAFA chemokine like family member 4)
- AGA (aspartylglucosaminidase)
